Plasma retinol-binding protein (RBP4)
Therapeutic Target Database, clinical trial target

Gene: RBP4
Synonyms: Retinol-binding protein 4; RBP4; RBP; Plasma retinol-binding protein(1-176); PRBP
Class: Calycin family
Function: Delivers retinol from the liver stores to the peripheral tissues. In plasma, the RBP-retinol complex interacts with transthyretin, this prevents its loss by filtration through the kidney glomeruli.

Drugs by highest clinical status
Phase 3: Tinlarebant
Patented: A1-10436 (inhibitor); US9434727, 93 (inhibitor); US9434727, 153 (inhibitor); US9434727, 40 (inhibitor); US8586571, 12 (inhibitor); A1-10438 (inhibitor); US8586571, 36 (inhibitor); US8853215, 3 (inhibitor); US8586571, 6 (inhibitor); US9434727, 120 (inhibitor); US9434727, 63 (inhibitor)
